mec-3 (Mechanosensory protein 3)
Caenorhabditis elegans, GTRD 18.06

Method: at least one ChIP-seq meta-cluster of the factor in the promoter, -1000 to +100 bp from the transcription start site

Bound genes (15):
tasp-1, Y32B12B.4, emb-1, K12H4.5, eel-1, ZK994.t2, ZK994.7, K01G5.10, W04C9.4, atad-3, K10D2.5, nrde-2, spcs-3, prp-19, M01F1.9
